GO term: hexameric IgM immunoglobulin complex
Species: Homo sapiens
Database: Gene Ontology annotations
Description: A circulating form of IgM consisting of a hexamer of IgM core units with a single J chain polypeptide.
Identifier: GO:0071757
Synonyms: hexameric IgM antibody
Parent terms: is a IgM immunoglobulin complex, circulating
Aspect: cellular component
Evidence codes: IDA direct assay

Genes annotated directly (1):
- IGHM (immunoglobulin heavy constant mu): part of, IDA (part of blood serum) PMID:21786026

Shown not to apply (1):
- JCHAIN (joining chain of multimeric IgA and IgM): part of, IDA PMID:21786026
